regulation of relaxation of cardiac muscle
Gallus gallus, Gene Ontology annotations

Any process that modulates the frequency, rate or extent of relaxation of cardiac muscle.

Identifier: GO:1901897
Parent terms: is a regulation of relaxation of muscle
Regulates: regulates relaxation of cardiac muscle
Aspect: biological process
Evidence codes: IBA biological aspect of ancestor; IEA electronic annotation

Genes annotated directly (2):
- AKAP6 (A-kinase anchoring protein 6): involved in, IBA
- CAMK2G (calcium/calmodulin dependent protein kinase II gamma): involved in, IEA
